Organism: Candida parapsilosis CDC317
Source: Gene Ontology annotations
Aspect: biological process
Evidence codes: IEA electronic annotation

Genes annotated directly (1):
- MIS11 (trifunctional formate-tetrahydrofolate ligase/methenyltetrahydrofolate cyclohydrolase/methylenetetrahydrofolate dehydrogenase): acts upstream of or within, IEA

GO term: 10-formyltetrahydrofolate biosynthetic process
The chemical reactions and pathways resulting in the formation of 10-formyltetrahydrofolate, the formylated derivative of tetrahydrofolate.
Identifier: GO:0009257
Synonyms: 10-formyl-THF biosynthesis; 10-formyl-THF biosynthetic process; 10-formyltetrahydrofolate anabolism; 10-formyltetrahydrofolate biosynthesis; 10-formyltetrahydrofolate formation; 10-formyltetrahydrofolate synthesis
Parent terms: is a 10-formyltetrahydrofolate metabolic process; is a dicarboxylic acid biosynthetic process; is a tetrahydrofolate biosynthetic process
